GO term: cyclic nucleotide biosynthetic process
Species: Xenopus tropicalis
Database: Gene Ontology annotations
Description: The chemical reactions and pathways resulting in the formation of a cyclic nucleotide, a nucleotide in which the phosphate group is in diester linkage to two positions on the sugar residue.
Identifier: GO:0009190
Synonyms: cyclic nucleotide anabolism; cyclic nucleotide biosynthesis; cyclic nucleotide formation; cyclic nucleotide synthesis
Parent terms: is a nucleotide biosynthetic process; is a cyclic nucleotide metabolic process
Child terms with annotated genes: cAMP biosynthetic process (8); cGMP biosynthetic process (17)
Aspect: biological process
Evidence codes: IEA electronic annotation

Genes annotated directly: acts upstream of or within, IEA (22):
adcy4, gucy1b1, adcy1, gucy1a2, gucy2dl, gucy2g, gucy2d, LOC101732945, gucy1b2, gucy2c, npr1, adcy9, LOC100496629, npr2, LOC101732477, adcy8, adcy6, gucy1a1, adcy5, dnajc27, adcy7, gucy2f

Further genes annotated to more specific terms (3):
LOC100489435, nppb, nppc
